Organism: Macaca mulatta
Source: Gene Ontology annotations
Aspect: molecular function
Evidence codes: IBA biological aspect of ancestor; IEA electronic annotation

Genes annotated directly (3):
- IL4R: enables, IEA
- IL13RA1: enables, IEA; IBA
- SDK2 (sidekick cell adhesion molecule 2): enables, IBA

GO term: interleukin-13 receptor activity
Combining with interleukin-13 and transmitting the signal from one side of the membrane to the other to initiate a change in cell activity.
Identifier: GO:0016515
Synonyms: IL-13 receptor activity; IL-13R
Parent terms: is a cytokine receptor activity
